# eye disease (part 2 of 2)

Organism: Homo sapiens
Source: Harmonizome dataset DISEASES Text-mining Gene-Disease Association Evidence Scores
Set type: disease
Association: gene-disease associations from automated text-mining of biomedical literature
Measurement: association by text-mining

An eye and adnexa disease that is located_in the eye. (Human Disease Ontology, DOID_5614)

Genes, continued:
MMP21, HIVEP3, AQP11, HYAL3, RPS6KA6, PRICKLE1, CSAD, LEFTY1, CNOT1, LPIN1, RORA, MIR107, SLC25A20, TFF3, STX8, RND2, TDP1, HPN, ADAMTSL3, EPHB3, NAA50, CDR1, DNAJA4, LMOD1, PILRA,
RANGAP1, AQP6, GYPE, MAEA, TNPO3, LPIN2, ALAS1, ANKRD6, PSEN2, CKM, CACNG3, PNN, DEFB127, SASH1, NBPF8, ICA1, FES, AKR1B10, AK2, MARVELD2, PLEKHB2, FRAT2, CHRM3, CMKLR1, AHSG,
ERH, PLA2G15, ADGRL2, TUBGCP4, LIN7C, WNT7B, RAB38, ICAM3, PEX5, TENT2, RANBP2, SCARF1, ADRB2, PXDN, HES2, SLC2A14, IFI44L, PLCB2, BANP, SDK2, SCAPER, SIX4, PCSK9, NTM, SLC7A2,
OR10R2, FUT3, NR1H3, BCAN, C5, PLA2G10, IMPA1, TARBP2, RAB40AL, CTNNBIP1, MT3, AAAS, EPB41, GDI1, CLCA4, PRRT2, BEST3, CELSR1, PDCD10, NLRP4, PTAFR, TVP23B, RIPK3, HERC2, ACTR2,
TBX5, WDR13, BNIP3L, CILK1, SLC5A5, DMRTA1, TGM3, ADAMTS17, RASA1, CDK5RAP1, CTRC, ANGPTL6, NTN1, AFF1, FKBPL, GRAP2, ADIPOR1, MYO1D, GALNT16, ZNRF3, TNFRSF10A, ELF5, BRD9, PAK5, CHRNA7,
PSMD1, CHMP2A, ATP2B4, TIMELESS, DVL3, GZMA, FOXI2, FMN1, GDI2, MYL11, ZMYM5, LIMD2, GALNS, CLCA2, ST14, MS4A1, NLK, NOTCH3, THEMIS, HSPA9, VIL1, ACVR1, DAAM2, PSD3, RENBP,
CCL19, DOCK8, SDC3, ADGRG2, RORC, PLCH2, RBP7, IL15RA, EPHB4, SALL2, TDRD6, TNFRSF4, CHN2, CAND1, CACNA2D3, MAS1, CLTC, SLC25A18, GLB1L2, FRAT1, SLC39A5, GHRL, ACKR5, IRX2-DT, OSBP2,
PRAMEF10, SLCO4A1, ENAM, COL4A5, CNNM1, EPHB1, ZWINT, AKAP13, GHSR, MAP3K8, HEXA, SPAG7, FLAD1, CDC5L, CYGB, PLA2G12B, KIR3DL3, SERPINA1, CTXN1, IFNG, NOTCH4, LSR, NVL, PIGR, GALM,
ALDH1A2, SYNJ1, PID1, PEPD, EMX1, HSP90AB1, KNTC1, PTPN22, PPP1R3B, FILIP1L, LGALS9, CENPS, TAMALIN, CSH1, YRDC, GLDC, PMVK, MLX, PTPN9, GRM1, RAB12, SH3BP4, SRPRA, ECE2, KRIT1,
TARS2, SMC3, ARHGAP21, SENP1, PGLS, SLC25A6, SOX18, BNIP3, KRT33A, KRT10, EGOT, ADCY9, SLC18A3, SNRNP40, PLXDC1, SDK1, CD151, PTF1A, SUOX, CSH2, GSC2, DDX6, TNFSF9, EIF4G2, AGL,
SLC2A3, UNC5D, MIRLET7C, KRT1, LGSN, CAPN3, MTHFS, RBMS2, MYRF, GDF5, CNTN2, MAMDC2, HS3ST1, SOAT1, FZD3, ACP1, NAT10, CHRNG, TRAF5, CUL3, ACTC1, STT3A, TINF2, SLC39A6, TGIF1,
EVC, OVGP1, CNTFR, ATRX, IFI30, CAPN15, QDPR, CDC42BPB, XDH, MYLK3, IL20RB, TJP2, ERAS, HSD17B10, ASAP1, APBB1, PRX, SNX6, FTO, CELSR2, MYL12B, RTN4R, AMELY, VRK2, KIN,
RSAD2, ARL4C, SLC39A2, CROCC, PFN4, P2RY6, TIMP4, SLC4A5, GLIS2, PTPRN2, DAAM1, FFAR4, CRABP2, POLR3A, PLOD1, PLA2G5, DLX1, DKK4, KDM6B, TNFSF13B, APOF, GAB3, CD3E, ARNT2, EAPP,
SLC17A6, TBX2, GNS, KCNK6, DENND2B, VKORC1, WDR20, GJD4, FYB1, FAM167A, KRT6A, ELF2, GC, COPA, FH, RPLP0, RAB3D, KLHL2, TUFT1, FRAS1, GRIN2A, PDE4B, MLN, SON, SEC14L2,
LIFR, FABP9, IGLV2-14, UFD1, MYDGF, CAPZA1, HS6ST1, ANGPTL5, SSTR1, RPS6KA2, VAMP2, ARL6IP5, PSMA4, SP6, UBA6, CNTN4, ZMAT4, ACBD5, CLCN4, FCSK, DLG3, STYK1, MIPEP, TOLLIP, SPRED1,
PPP1R10, SYVN1, RAI1, PC, FGGY, DNAJC15, PNISR, PKD2L2, WNT5B, ITK, LYPLAL1, KCNC3, SLCO1C1, KCNK2, GCLM, NDST2, SFPQ, ADAMTS7, SARM1, FLNB, CDH9, RAB5A, GJB4, RALGAPA1, HACL1,
LPAR1, ASPSCR1, RGS16, MAPK8IP3, MIOX, SLC49A3, CLIC4, ROCK2, FKBP4, MGAT5, ALPI, NKX6-2, S100A13, GNAS, IL17C, CACNA1C, ABCG4, TCHH, PDCL, AMPD1, ARSA, CTSG, FREM2, USF2, IKBKE,
OLFM4, SUCLG1, IDH3A, MSTO1, STAT2, SGPL1, PAX9, SERPINI2, SNAP25, HDAC11, TWIST2, CUL4B, ANO1, CEP162, CHRM4, GORASP2, BRDT, GLCCI1, JUNB, NSD2, PTCH2, FNDC3A, GATA3, EREG, AP2M1,
CHST14, SYT5, LZIC, AK3, HS6ST2, NPPB, TAGLN, KLK13, DNAH5, HMX3, VDAC3, ADSS2, ZCWPW1, TADA3, CITED2, NDUFS4, SORL1, SPRY3, GJB5, UCN, SIRPA, BMP3, CEP68, DNAI1, VSTM1,
CLCA1, APOBEC3A, PANX1, ENTPD2, MVK, EPHB2, HSPA6, GRIA3, SERPINF2, TRIM29, ADD1, HLA-DRB4, CEP43, OXR1, BMPR2, MED12, DSC2, CLCN1, ATP6AP1, C1QB, CYP2B6, ATP6V1B2, SERPINB9, BDH2, GPI,
CEP250, FABP7, MGAT4C, ACE2, GATM, ARHGEF1, EFNA2, HTT, AVPR2, CNGA2, PIK3C2A, ATP1B2, IFNAR1, UBE2S, MATN4, PLEKHN1, PRLH, GSTM5, GNAI3, IL5, MSX2, SLURP1, SEMA4C, SQSTM1, SLC16A7,
SRMS, BANK1, CD209, CD63, ATG4B, SERPINA7, IGBP1, PRDM16, PDZRN3, TLR7, NLGN1, SCN4B, COL17A1, LARGE2, TET1, POR, ZFX, SLC22A6, MCF2, ITPR3, FBXO2, ZNF133, GAMT, ADGRA3, SHB,
POLE, SLC35G2, SYN3, IL21, XK, XCL1, BCL2L13, CHCHD4, CDK14, PNMA1, CUTA, RESP18, FKBP5, REPS2, SOX11, PHLPP1, CTSZ, SLC12A2, SMTNL1, COX19, CADPS2, ENPP2, CCL25, WTAP, CACNA1D,
CLIC6, SLC4A3, IRF3, KMT2B, INPP5J, ARL2BP, CST2, NUBP2, TBC1D20, CHRDL2, ADGRB1, KANK1, PDCD1LG2, ATP2B2, IRAK3, TUBB, UNC45B, TAF1, SEPTIN2, P3H2, TMEM45A, UBE2K, RCN1, LRBA, CLEC7A,
FKBP2, MIR211, CD160, KLK14, MUSTN1, ADGRL1, OCM, EGR4, RGCC, TBX6, CLDN16, GPR50, PCYT1A, ASPN, BEND3, ABAT, IFT57, EYA2, GAS2, KRT6B, GABBR2, NCBP1, PLEK2, SERPINB6, SCNN1A,
B3GALNT2, TRIM47, CYLD, CENPB, UNC5A, SPG21, NPAS3, SLC38A5, TMLHE, XCR1, BOC, PTGER2, BICC1, PQBP1, SNAP23, FCHSD2, PEX7, CHRND, NIPBL, SEC63, AQP12A, GMDS, TNFRSF19, LSM4, PRKCQ,
FBXO11, AZU1, NCR3, SCGB1D1, UTS2B, PAX4, CCR4, SETD2, GLP1R, CLEC6A, HES5, VBP1, HTRA3, C1QTNF12, ICAM2, CLIP1, CYP26C1, ADRB3, ATP1B1, NUBP1, SOCS2, PRAMEF12, TBX21, GABRD, UBE2E2,
DEFB103A, ALG2, GRPR, VSNL1, PROKR2, NUDT15, TXNL4B, OR4F29, MTHFD2, TECPR2, NCK1, PJVK, SLC67A1, CACNA1A, ALG12, CORT, TMEM51, COX10, PLCB1, F2R, SPRR1A, LARGE1, LDB2, FARP1, OR10K1,
POLR3B, COL9A3, SMPD2, AKR1E2, PDLIM2, DHRS9, SLC1A2, RBMS1, UBE3B, ABO, ATP6V1E1, TDRD1, SYAP1, MSX1, VDAC1, SCAI, PRSS3, KDM1A, CTSK, SETD7, STAU1, CLDN3, TBX1, PANK1, DEFB103B,
PDSS1, TBL1X, LHCGR, HCRT, SNX10, SLC7A11, ZNF462, BDKRB1, CPT1C, LRMDA, ECE1, LAMC1, SEPTIN11, SPRR2A, MYO5C, FYRD1, ALAS2, MT1M, SIGLEC10, TNXB, MYBPC1, SLC24A3, ANK2, KCNAB1, VEGFD,
SIGIRR, KIZ, CELSR3, EEF1A1P6, NHSL1, CRABP1, EFS, MAOB, CDH4, SYCP3, PCDH11Y, WFDC1, IRAG1, PPBP, BAG4, RAG1, TBL1Y, TNXA, CTNS, MAP3K7, LDB1, XRCC6, DDB1, MYL12A, SUCLG2,
FZD8, RDX, HPS1, ESCO1, DEF6, IMPDH2, TBATA, DEFB126, NR2F1, FCGR1BP, DOCK5, SCNN1D, PTPRR, TRPC4, TAS2R38, RPS3, MFAP4, LPAR3, KRABD4, ST7, NDST1, DVL2, SNU13, SLC25A3, UBE2B,
CKAP4, HES4, LAMTOR3, SLC6A7, TARDBP, SV2A, PRODH, UPK1B, CYSLTR2, RAB10, XPA, OPCML, PEAR1, PHKA2, EIF5, DFFB, CNN2, WNT3, KRT86, FCN3, NCF2, JAKMIP1, PRKCZ, ELOVL1, NEO1,
ADAM17, PADI4, EFHD2, PTPRD, URI1, SKAP2, PROK2, GALNT12, ANGPTL1, XPR1, ACTA1, YIPF4, TCOF1, HBG2, PCDH11X, NRBP2, PEX1, ZEB2, TRIB2, CELF4, CCT5, IL10RA, NAAA, ACOT7, MKLN1,
TXNRD2, DLG1, CTSH, GMPPB, TADA1, MYL4, ATP1A3, ORMDL2, MAST4, PDHA1, RPL21, NIPSNAP1, VEZF1, RPS21, NAA38, PSMD9, GRIN2D, KYAT3, ADIPOR2, PHACTR4, DGKD, PPFIA1, FBXO17, GAB2, KHDRBS2,
IL31RA, JAG1, MAP4K1, MARK2, TPI1, EMP3, LAMA2, LRRC18, SGIP1, SHROOM3, MRPL13, DNAH11, F9, CLIC2, TOMM20, MIR1273D, GFUS, DACT1, ADAR, LIPI, ADAM10, WNT8A, SPAG11A, GALNT1, IGLL5,
COQ4, SLC6A11, TOP3A, MEMO1, NMNAT3, ZP3, UCHL1, TENM1, GABRA3, SYNM, VARS1, GNB3, FAM120A, NOP58, ATP1B3, ANGPT4, TRPS1, CATSPER1, TCF12, TREX2, KRT9, STXBP6, CLCN3, ELP1, ATP2A3,
ROBO1, KCP, QSOX1, GLIS3, VCX, SLC25A36, RBM10, TPGS2, AMER1, NEUROD2, PHACTR1, VTI1B, CECR2, CHRM2, HERPUD1, IRX1, IRAG2, AFMID, IDH1, PLBD2, PARD6A, COQ8B, CD1D, LIF, GSTO2,
NSMAF, CEACAM8, VCX2, SLC28A1, MMP11, DHX58, TRIM39-RPP21, HRK, HAT1, MYO1C, GPHB5, MON1A, BPI, GABBR1, CYP2J2, SUV39H2, IFT20, CCN4, IL33R, COLEC12, MBD4, INA, SPAG11B, GALK2, TRIM61,
MCAT, LPCAT2, NUMA1, RHBDD2, MUTYH, ERCC5, CORIN, ADRA2A, ZNHIT2, MARCHF5, MAN2C1, UBXN11, NUTF2, CELA1, RTN2, VCX3B, CASP4, NR2C1, CENPV, LAD1, POLR2G, MED25, RNF24, CETN3, EP300,
OTUD4, IGHG1, PIKFYVE, SPART, CEMIP, RNF39, PPP1R11, OLFML3, GGCX, KRT2, GINS1, PABPC1, SERPINA3, CYP2D7, ORMDL1, RGPD3, AGMO, NUMB, EHBP1, HSPB3, TRAC, VCX3A, PAWR, RPS11, RTL8C,
CDH15, GMPR2, CELA3B, C1S, KCNN3, MYL9, HLA-DQB3, SPON2, SETX, BIN3, RNF216, CYP2D6, KEL, SLC5A4, SPINK2, GUK1, PGLYRP4, TMX3, TRPM8, IL23R, ARHGAP11B, ANXA8, GALE, NKIRAS2, OTUD4P1,
MTTP, CCT6A, ALG8, IRX2, NOD1, SNORA29, DDX19B, ENSA, CCDC102B, MXD4, PRKAA1, PLGLB1, CTPS2, ARHGAP22, SPATA13, WNT1, ATP1A2, EFNB3, ARL6IP1, SLC25A21, SCNN1B, PPA1, SDHC, UNC5C, C1QA,
ADAMDEC1, ANKRD42, CD27, ZFP36, ALX1, CCR6, TBXAS1, CHD1L, SHOX, KLF6, SAA4, MUC2, TRIM39, CHD2, PTK7, RNLS, AGXT, RIMS2, CNDP1, P2RY11, PPAN-P2RY11, MED13, MCHR2, PDIA3, TLN1,
OPN5, CFAP410, TRPM5, AMIGO2, MT1A, IDH3B, SNRPN, TTC21B, MLEC, SRSF1, DVL1, TARM1, MAP3K20, YBX2, GLRA2, PIGB, PHLPP2, TUBA1B, NNAT, LDHAL6B, WDPCP, NT5C2, PLAUR, GADD45B, NPPC,
MBD1, RGS9, NDST3, GZMM, MAST2, NGLY1, SH3GL2, ARHGEF9, RAB17, GCGR, TECTA, LRRC4C, HHAT, MPZ, TCF7L2, M6PR, CYP11A1, ENY2, STAU2, SELENOF, PAPOLB, LAMB1, PRAMEF6, SPOCK1, SPRY2,
FLRT3, ZNF77, EXOC7, WASL, CMC4, H1-1, PSD2, AKR1C1, FRY, CNNM2, GPR162, NRG2, GIPC1, TOX, PGAP1, MYH7, IL16, KIF1B, COLEC11, KLRD1, NLGN4X, SLC29A2, IL13RA1, SCRT1, FIGNL1,
EMG1, FAF2, OR5AC2, NEB, HEXB, GLRX, CD9, IGLV1-40, TMPRSS13, SLC22A2, WIF1, BTNL2, COX17, ZMYM4, ISOC1, MAP3K12, SRPX2, RHOB, ROBO2, ABCA2, MTRF1, MTRF1L, SRSF6, GNPTG, ARIH2,
IL17RD, ELOC, SOX8, ASNS, AUH, TNPO1, IL12RB2, PIP, MT2A, GGCT, PGLYRP2, TNNT1, FREM1, EPHB6, FIG4, CCL23, RILPL2, TBC1D30, KMT5C, BCKDHA, SIRPB1, SART1, ERBB4, SERAC1, LINC00207,
MGST2, HPS4, ATP7A, ICOSLG, ZFP64, MAP2K4, POSTN, ARSL, CBR1, DSEL, FRMD3, POU2F3, MIA2, UCN2, ALDOB, DNAJC5B, ANO10, EIF2B5, DUOX2, TCTN2, DDAH2, CNTN3, GTF2H5, PRG4, CYS1,
GNPAT, MPP3, TNFSF14, PUF60, COL7A1, EPAS1, RAB43, HBZ, MYH6, HADHA, RAI14, AFG1L, ABCA3, GPAT3, MIXL1, KCNA4, GNG11, PCOLCE, PAX5, SLC4A8, QKI, RREB1, RARS2, UBE2D2, TMSB4X,
IGHV4-39, IL23A, GATA4, MTRR, HGFAC, HCAR2, WASH6P, CPA2, CLEC3A, DUSP4, FKBP1C, HAGH, NPHS2, TIAL1, RPL5, CD8B, TIMM23, C1orf174, SPINT2, ASXL2, MYO1E, RNF135, CLEC2B, MPG, PGLYRP3,
AFF2, IGLV1-44, DCTN2, PLIN1, CTBP1, EYA3, TRIM3, VAMP8, PLEK, SCNN1G, OR3A1, CRPPA, STOM, EIF2B1, G3BP1, EPHA3, TPH1, HAPLN1, IFT80, CSF3, LTO1, PNPLA6, PNP, GPT2, LMNB2,
TENT4A, SUFU, GPR148, ITGB2, CD70, MYO5B, ITGAE, SUMF1, ZFP42, ZNF436, HSH2D, ABCB4, ARSB, TBXA2R, ENPP1, GEN1, PRKRA, IGLV3-9, CEP104, PTGIR, SSH3, PLPP3, LRRC38, CISD1, KAT5,
TFAP2E, SCAND2P, ETNK1, DDO, HPRT1, CLEC10A, PVR, BEX1, LALBA, NAPEPLD, EFHC2, SFN, MMS19, NEK4, QRSL1, DYNLL1, S100G, YAP1, IGHA1, SELENBP1, USF1, PRDX1, TREX1, NALF2, BTLA,
HTATIP2, CCDC50, SDHD, TEAD4, SARS1, FSTL3, WASHC5, SDHB, NPR3, SH2D3A, AADACL3, FGD1, SLC35B3, ADD3, NLRC4, HOXA2, MYO15A, TRAK2, ZNF592, RNF112, SLC22A8, DNAH9, PRKD1, ATN1, ATG7,
IL20RA, PI15, ZBTB16, GBP2, PRAMEF9, TPMT, PENK, FADD, TMC8, GINS4, REST, EIF4EBP2, FCER2, MYSM1, SLC12A1, FUT7, PCGF1, SLC7A9, PIK3R1, TFPI2, EDIL3, ITSN1, COX8A, UGCG, WRAP73,
FZD2, OR10A4, NTS, PGBD1, GALC, NCSTN, NCOA6, SRA1, MXD1, ALDH1B1, TWNK, CCL1, PTPRB, PPP1R17, SSB, CLEC5A, SLC25A40, BCAM, PLD2, RAD51, RAB18, PRNT, CTDSP2, HNRNPC, GGTLC2,
GJC3, TSPAN16, ALDH4A1, LRPPRC, ETS1, NANOS3, COX11, CYB5B, POLA1, ADA, AP1M2, WWTR1, NSMF, CGN, SGSH, ANO6, CAPN7, TBX22, DLX5, IGHV5-51, GRIP1, EFNA1, EEF2, H2BC26, ABL2,
LDLRAD4, SIK2, AICDA, GAD1, ZMYND10, H2BC18, UNG, GPHN, BHLHE22, SCO2, CIAO1, TIMM9, H2BC1, H2BC5, H2BC9, DDR1, CMKLR2, PNPT1, GMFB, RERG, NEDD9, IL2RB, PRMT1, UTS2, HCK,
WIPI1, IL11RA, SLIRP, TPBG, RAB32, C5AR2, TPM3, NBPF10, SLC39A8, CEL, NOX1, BACE2, SLC17A8, GABRB2, SFTPD, HSPB6, RAP1B, BOLA3, TRPV2, PLEC, VCP, H2BC7, H2BC4, TGOLN2, CDH19,
PFKM, IGFALS, SUCLA2, BCORL1, EVI2B, SLC38A2, GP1BA, TSHZ3, SPRY4, ACAP3, SRPK1, CD3D, CAND2, B3GNT7, SNAP91, MANF, MAGEA9B, MAGEA9, MBD2, AZGP1, TRAPPC10, ZCCHC7, DGKG, IGLV3-10, ALX3,
PORCN, APLN, PSMB4, DNPH1, TTC39A, S100A6, PAICS, ACP5, SLC33A1, TUSC3, HRH2, CALR, RAP1GAP, PRKY, GFER, RAPH1, TBR1, CD82, CDAN1, TAC3, GRHL1, SRL, LONP1, ATG3, CD81,
ACTG2, FIS1, ASL, RER1, DPM2, LGALS7, OPLAH, PHF12, UPB1, PRSS50, ARHGAP4, DUSP3, RHOT1, MMACHC, CYP26A1, ATP5PD, KRT16, PEX26, HMCES, EGFLAM, TALDO1, RPSA, SDHA, OPRK1, CETN2,
PRAME, SNAI2, NLRP12, SPTAN1, SPN, HNRNPA1, KLHL21, CLMP, ATP11A, VPS54, OTOF, FAN1, SERPINE2, ENDOG, TSR1, TMEM11, COX4I1, ZFYVE27, CSN3, HERC3, DPM3, PRRX1, DNAJC19, COQ6, TTK,
DNM1, C1R, PIM1, RALBP1, ATP5MC3, PRDX4, KIT, PTP4A2, SGCD, CYP46A1, PELI1, ANXA3, PRKX, PEX14, ITGA6, MPHOSPH9, KIF5A, RPL30, TOMM40, TSFM, KIAA1549, EIF2B2, DRD4, SIVA1, LSAMP,
RNF2, FMN2, FOSL2, PTGES3, PSEN1, ETF1, GNGT1, FXR2, NFIB, ATP5MC1, HLA-F, HCG4P11, HSPH1, PRCC, DNASE1L3, IREB2, B3GAT3, HNRNPDL, KCNN4, DNAJC5, UXT, PDIA2, TRAF1, CROT, ANGPTL2,
SLC1A4, MYO9A, SERPINB3, SYT1, ERLIN2, NEIL1, ATP5F1E, TACR3, RPS12, CHST3, TRDN, DFFA, RGS1, RAP1A, HMGB3, MAN2B1, SLC4A9, GRB7, EDEM1, FGF21, SLC4A2, MLF1, NME8, AJAP1, STK25,
HLA-DQA2, KCNQ3, ITGA5, OPN3, GPR15, NEK2, KRT81, TPD52L1, CCL24, GART, ASPM, MCHR1, KDELR1, PPCS, NDUFB11, IGLV5-48, LHB, BLK, SHANK3, ENTPD1, CELA2A, ATP5MC2, PTH1R, ATCAY, CYP11B2,
CTH, TCEA1, RPS9, FOLR1, RANGRF, SLC8A1, EMCN, PPP3R1, HADH, HLCS, GLRX5, PTGS1, MYH2, MTF1, PSMA7, EIF4B, CAMK2G, SORT1, TIMM22, DPM1, NLRP7, CRH, CD93, SCRN1, PGM3,
CYP51A1, PPFIA3, HOMER1, THBS4, PMM1, SLC9A6, HMX2, BDKRB2, UBD, LY86, RUNX1T1, CLC, TMPO, GDAP1, GRM2, A1BG, ITGB6, ADNP, MYO10, PPT2, GATA1, LIPA, DGKE, CD207, INHBA,
TLR10, TLK2, FGF3, USP9X, TRIB3, AKAP17A, CENPC, PIP5K1C, VGF, PPM1B, CC2D1A, PCDH19, ANGPTL3, YME1L1, CD47, NLRX1, FSCN3, ZBTB38, GNRH1, SOX6, MID2, SLC12A6, YWHAE, MRPL49, GZMB,
PANX3, B4GALT7, CAMK4, FXN, SPAG5, ADH1B, PKD1P6, ST8SIA2, MIR210, ABRA, BTG2, SCN1A, ABCG8, TXNL1, BEX2, DNAI2, LETM1, NME1, RPAP3, AKAP12, PARVA, LBP, LIAS, MTR, L1CAM,
RGN, PLP1, GPR183, SFTPB, DUSP6, CCL8, NRDC, TCN2, ARSH, CASD1, MELK, CBFB, ITGA8, HIRA, GLIS1, FCER1A, TRIM25, CDS2, IMMT, MYO3B, DHODH, NFKBIL1, ARF1, SLC13A3, KCNH6,
ARAP2, BCL2A1, TFG, AGTRAP, BCL6, VAPA, LOXL3, STK3, PPARD, DNM3, SDC4, TNFSF15, CR2, GCSH, ARID1B, MOBP, CSF2RA, ALOX12, NDUFV2, LEPR, F7, MIR137, HAS1, LDHC, POLG2,
PSTPIP1, EMX2, EFNA4, PDXK, REEP1, NT5E, BSND, PDIA4, GNAZ, GLUD2, GJC1, PPP1R15A, CYB5A, HSPB7, PRKAR1A, MATN1, NR4A3, SP4, G6PC1, SMOX, KCNJ16, RAX2, HOXA13, BIRC2, RPL13A,
HLX, TRIM63, DOCK2, PRC1, AKR1C3, CHAC1, AFG2A, TBC1D25, EGLN2, HPSE, DNAJA1, RRAS, SPAST, PROCR, DGKI, SRF, HMGB2, INPPL1, TMOD1, NEFM, EPHA1, MSMB, NDUFS7, SMAD5, GNAQ,
RIPK2, ACTA2, PPIB, GLOD4, GCAT, IGKV1D-42, SLC25A4, ZFYVE9, HDGF, UBE2W, ADAM8, SPNS2, ERVW-1, GZMK, FHL2, CD6, FANCB, IDUA, ETFA, RFX1, CYP20A1, NR3C2, ARHGAP18, CNP, EEA1,
MCCC1, WNT8B, S100A2, EPHA7, EGR2, CST6, ESPN, RB1CC1, CEBPB, PAH, TMSB10, RUNX2, MESD, AFG3L2, WNK1, NOTCH2, WNT2B, ADH1A, BAD, B9D2, RRM2, ARNT, APOD, NOTCH2NLA, OSBP,
DACH1, ICAM4, TCERG1, TRAF6, STK26, AMPH, ECM1, LIMK1, NECTIN2, TBC1D4, NUFIP1, ADAMTS13, EZH2, TYMP, FGF9, MAVS, SMPD3, LHX3, KISS1, DCTN1, NPEPPS, MYCL, SPATA4, AXIN1, PDE4A,
ALDOA, PIERCE1, PKD1, SMYD5, KLHL26, FBXL16, PRB1, SOS1, SNCA, STATH, AARS1, SFRP5, CDX1, SLC26A6, MED12L, SLC30A5, MYH10, LMX1A, CTBP2, ITGA3, ITGB3, TNP1, MAX, LDHAL6A, TRIM24,
GJC2, FSCN1, BBOX1, COL6A3, CARTPT, ABCA7, IFNL1, SLC30A10, PGLYRP1, ASIC1, SMTN, PTPRM, CAPN8, FASN, TRPV4, CFL1, CENPF, CD1A, TNFRSF11B, SIN3B, NUCLEOLIN, GLA, DSP, E4F1, DRD2,
INPP5B, P4HB, BCS1L, PTBP1, UNC93B1, SMYD3, NHERF1, STARD13, DOCK4, ACTN4, DIAPH1, ASGR1, SLC24A4, LPP, LY75, CDH3, JPT1, TBX20, ZBTB20, PPP1R26, BMP1, FBXW8, OXA1L, NPVF, PLK2,
IFNL2, KIF3C, SFRP2, PAOX, ATXN2, COL6A1, AMBP, ASS1, SLC25A33, IMPACT, IFT172, FA2H, NPTXR, DPP6, JUP, NOL9, SNPH, SAMHD1, CELF1, WWOX, ACADM, ZNF226, EXT2, HAND2, AMH,
HECA, SUMO2, NGDN, TGM4, LMO2, ST6GALNAC1, CAVIN1, INSC, CTTN, NKX2-1, EWSR1, PPP1R13L, LOXL4, CETN1, AQP2, CTAG2, GNRHR, HLA-G, TARS1, CA10, ADD2, B9D1, MIR146A, ARL4D, LIMD1,
SIRT5, SMO, SIRT4, SLK, PLK1, KPNA7, RPE, ISG20, KRT5, SERTAD1, FDFT1, TREM2, SMURF1, IL21R, IQGAP1, TFDP2, EN2, HCN1, SBF1, TNIP1, CCL27, NANOG, CLCN5, APC, DCLK3,
NR2F2, TNFRSF13B, SIRT7, SEPTIN7, USB1, CEP350, FOXM1, HACE1, KRT17, SOCS6, MASP2, MSMO1, CHEK2, MAP4K4, CTNND1, GHR, KIF1A, RAB23, H1-0, FGF22, PDSS2, CASR, BSX, SLC6A9, DGUOK,
APOC2, CCNA1, NR4A1, ARHGEF7, PEX6, FRS2, MCRIP2, HIF3A, CRHR2, C17orf75, H2AC14, H2AC7, PCDHA2, IL7R, LMNB1, ATP2A2, ADO, H2AZ2, LSS, PON3, FGFR4, H2AB2, ATXN10, PKP1, MACROH2A2,
BECN1, H2AB1, MRI1, GPBAR1, ARID1A, H2AJ, FGF4, CLCF1, H2AC12, TSC22D3, DSTN, RAB11A, GLI3, STUB1, ANTXR1, ASAH2, NOCT, PRG1, SERPIND1, ABCA13, SCN2A, NAA10, PTPRK, ITGAD, H2AC17,
GPR176, COQ2, CD7, ZNF354A, FOLH1, LAMA4, SCN3A, COPB2, MED28, ESM1, ADAMTS5, UBC, ARHGAP1, HNRNPK, H2AC8, H2AC4, LGALS8, PPP1R9B, COQ9, SLC52A3, DIABLO, DLX3, SWAP70, SEPTIN5, RBPMS,
VPS13D, FZD7, CHAD, TNFRSF12A, FPR2, CYP2R1, PKP2, ENPEP, ABCC4, IRS2, TP53BP2
